Transcription factor: ZNF131 (zinc finger and BTB domain containing 35)
Species: Homo sapiens
Database: ChEA3 tissue library, hematopoietic
Content: genes co-expressed with the factor in samples of this tissue

Co-expressed genes (300):
RP11-307I2.1 RPL21P109 SERBP1P3 RPGRIP1L CYCSP29 BMS1P19 MROH8 RP11-589F5.4 RBPJL RPS3AP1 GMFBP1 SLC25A39P1 ISCA1P2 UNC5D PHC1 NOC2LP2 NKAIN1P1 SEC14L6 RPL10P15 SLCO1B3 RP11-795F19.5 RPL7P18 HAMP OR2B7P RP11-1036E20.7
OTP RP11-72B4.2 CTB-70D19.1 C1QTNF8 IGKV2D-14 VN1R93P TPSP2 GTF2IP6 KLK10 CEP170P1 DUTP1 MACROD2 LRRC4C SETP21 GTF2IP2 ZBTB41 RP11-447L10.1 METTL21EP SNRPCP20 HMGN1P8 RP11-229P13.2 HMGB3P30 ENOSF1 RP11-398J16.1 MKI67P1
RP11-341D18.5 OR2B8 CFAP74 F2RL2 FNDC11 NXF5 DHX16 FUT9 RALGAPA1 FMO5 TRIM32 RPS6P7 AC005176.2 AC017078.1 TCEANC2 GOLGA3 TUBB4BP5 PROCA1 SLC35F1 RP11-362F19.2 RP11-98J23.2 VSTM4 MIA2 RP11-437B10.1 MOGAT3
RP11-467N20.11 RP11-775A1.2 RP11-12D5.4 AJ239321.3 GBA1 TBC1D3P6 CLEC1A UBQLN4P2 UNC93B8 RPSAP68 IQCF5 AC013269.5 AC016831.3 RP11-350E12.6 ELP5 YWHAQP5 RPL23AP35 ANKRD60 MAGEH1 CTD-2613O8.1 KRT27 RP5-1051D14.2 TCF23 EMCN RP11-56O18.1
CTD-2008P7.5 CTD-2526L21.3 RP11-124D2.1 RP3-455E7.1 ZNF90P2 OR52E8 RP11-169L17.3 MOBP CEP104 RP5-1004I9.2 RP4-631H13.5 SNIP1 RP11-83M16.4 RP11-536C10.5 TUBB3P2 RP11-726G23.6 OR2Z1 FUNDC2P2 AP002530.2 CTD-2349B8.1 RP11-157L3.3 FP325331.1 RP11-674I16.2 RP11-132E11.3 TMEM130
RP11-96K14.1 RNF223 SYP PBX3 AFMID OR5A1 CARM1LP RP11-59E19.3 RP11-6F2.3 STRC IFITM5 MCMDC2 RAB36 MATN2 DOCK5 OR5G4P ZNF292 MTND5P6 KRT86 ELAPOR1 VN1R51P OR7A1P LANCL3 GPR42 ZNF610
RP11-211A18.1 RP11-428G5.7 CTRC CA5AP1 RP11-314A15.2 RP11-102M11.1 KCTD19 SNX32 FBXO27 TACC2 RP11-597G23.1 LAMB4 PPM1H TERF1 GLB1L3 HES2 OR5D14 RP11-631M21.7 FDPSP5 HDAC1P2 RP11-60C6.8 MKS1 ZYG11AP1 OR9S24P CPLX4
HSPA2 AC244489.1 FBXO16 CA5A AP000889.1 SHISA2 OTUD6A ANKRD10 NT5DC3 HTR1D TFAP4 LHFPL5 PPP4R1 ZNF585B FRG2 PDIK1L PIGR RASSF8 ZNF793 NPFFR1 GNL3L AKR1B1P2 PLEKHG6 AC069542.1 CCNQP3
CFAP144P2 DRAXIN RP11-844P9.4 CHST5 GCSHP4 RCBTB2P1 RBM45 CTAGE4 KCTD9P3 OR52J3 ZNF286A AC004920.2 EPN3 KIR3DX1 TMPRSS11B RP11-382M14.1 ATCAY NDUFB1P1 SPRR1A ZNF555 FER1L4 TMC7 RANP7 CA13 AMD1P4
ST3GAL6 G6PC1 ZNF7 LCTL PRELID3A ITPRIPL1 NPIPA8 PCDHGA8 FOXB2 CH17-5A7.1 KCNJ5 BCORP1 PIRT GARRE1 SH2D3A CFAP97D1 TMEM134 SCAND2P GTF2IRD2B DNM1L RPL23AP90 KSR2 ANKS4B AP000936.1 RP11-347C12.3
MTND5P29 SCRG1 PSORS1C1 HERC2P5 DYNC2LI1 RPL13AP17 RP11-124L9.2 HRG SNTG1 ZNF528 MYH3 RFTN2 PRKN PKN3 NOTO SLC29A4 SORBS2 SAMD5 AC016712.1 RP11-305M3.2 CASP9 HOGA1 DMBT1L1 AGBL1 RP13-580B18.2
AURKAP1 ZNF33BP1 PCDHA9 NOTCH4 ORC4 GALNT17 VSIG1 LDHAL6CP RP11-231P20.6 TMPRSS3 EYS RP11-680E19.1 AC012454.4 ATP9B IPPK TMEM201 LASP1NB HERC2P8 CCDC157 RIMS2 PCDHB1 MTND6P8 MPV17L SKIDA1 PLS1
